microtubule motor activity
Mus musculus, Gene Ontology annotations

A motor activity that generates movement along a microtubule, driven by ATP hydrolysis.

Identifier: GO:0003777
Synonyms: ATP-dependent microtubule motor activity
Parent terms: is a cytoskeletal motor activity; is a polypeptide conformation or assembly isomerase activity; is a ATP-dependent activity
Child terms with annotated genes: minus-end-directed microtubule motor activity (20); plus-end-directed microtubule motor activity (17)
Aspect: molecular function
Evidence codes: IBA biological aspect of ancestor; IC inferred by curator; IDA direct assay; IEA electronic annotation; IMP mutant phenotype; ISO sequence orthology; ISS sequence or structural similarity; TAS traceable author statement

Genes annotated directly (20):
- Kif5c (kinesin family member 5C): enables, TAS PMID:10964943; IEA
- Kif7 (kinesin family member 7): enables, IEA; IBA; ISO
- Dync1i1 (dynein cytoplasmic 1 intermediate chain 1): enables, ISS; ISO
- Kifc1 (kinesin family member C1): enables, IEA; IBA; ISS PMID:10775188
- Kif5a (kinesin family member 5A): enables, TAS PMID:10964943; IEA; ISS; ISO
- Dnah8 (dynein, axonemal, heavy chain 8): enables, ISS; ISO
- Dnah10 (dynein, axonemal, heavy chain 10): enables, IC PMID:9373155
- Kif3a (kinesin family member 3A): enables, IDA (has input Smo; part of protein localization to non-motile cilium; part of positive regulation of smoothened signaling pathway; occurs in non-motile cilium) PMID:18497258; IEA; IBA
- Stard9 (StAR related lipid transfer domain containing 9): enables, IEA; ISS; IBA; ISO
- Kif17 (kinesin family member 17): enables, IDA PMID:10846156; IEA
- Dnah1 (dynein, axonemal, heavy chain 1): enables, IC PMID:9373155
- Kif5b (kinesin family member 5B): enables, TAS PMID:10964943; TAS; IEA; ISS; 1 more
- Dnah6 (dynein, axonemal, heavy chain 6): enables, IC PMID:9373155
- Kif13a (kinesin family member 13A): enables, IDA PMID:11106728; IEA; IBA
- Dnai2 (dynein axonemal intermediate chain 2): enables, ISO; IEA
- Dnah5 (dynein, axonemal, heavy chain 5): enables, IMP PMID:11912187
- Cenpe (centromere protein E): enables, IEA; ISO
- Dync1li1 (dynein cytoplasmic 1 light intermediate chain 1): enables, ISS PMID:11243854
- Kif1b (kinesin family member 1B): enables, IEA; ISO
- Kif24 (kinesin family member 24): enables, IEA; ISS; IBA; ISO

Genes annotated directly: enables, IEA; IBA (23):
- Kif12 (kinesin family member 12)
- Kif13b (kinesin family member 13B)
- Kif14 (kinesin family member 14)
- Kif15 (kinesin family member 15)
- Kif19a (kinesin family member 19A)
- Kif19b (kinesin family member 19B)
- Kif20a (kinesin family member 20A)
- Kif20b (kinesin family member 20B)
- Kif21a (kinesin family member 21A)
- Kif21b (kinesin family member 21B)
- Kif22 (kinesin family member 22)
- Kif23 (kinesin family member 23)
- Kif27 (kinesin family member 27)
- Kif28 (kinesin family member 28)
- Kif2a (kinesin family member 2A)
- Kif2b (kinesin family member 2B)
- Kif2c (kinesin family member 2C)
- Kif3b (kinesin family member 3B)
- Kif3c (kinesin family member 3C)
- Kif4 (kinesin family member 4)
- Kif6 (kinesin family member 6)
- Kif9 (kinesin family member 9)
- Kifc5b (kinesin family member C5B)

Genes annotated directly: enables, IEA (9):
- Kif18a (kinesin family member 18A)
- Kif1a (kinesin family member 1A)
- Kif11 (kinesin family member 11)
- Kif1c (kinesin family member 1C)
- Kifc3 (kinesin family member C3)
- Kif26b (kinesin family member 26B)
- Kif18b (kinesin family member 18B)
- Kifc2 (kinesin family member C2)
- Kif16b (kinesin family member 16B)

Shown not to apply (1):
- Kif26a (kinesin family member 26A): enables, IDA PMID:19914172

Further genes annotated to more specific terms (13):
- Dnah9 (dynein, axonemal, heavy chain 9)
- Dnah2 (dynein, axonemal, heavy chain 2)
- Dnah3 (dynein, axonemal, heavy chain 3)
- Dnah7a (dynein, axonemal, heavy chain 7A)
- Dnah7b (dynein, axonemal, heavy chain 7B)
- Dync2h1 (dynein cytoplasmic 2 heavy chain 1)
- Dync1h1 (dynein cytoplasmic 1 heavy chain 1)
- Dnah17 (dynein, axonemal, heavy chain 17)
- Dnah11 (dynein, axonemal, heavy chain 11)
- Dnhd1 (dynein heavy chain domain 1)
- Dnah7c (dynein, axonemal, heavy chain 7C)
- Dnah14 (dynein, axonemal, heavy chain 14)
- Dnah12 (dynein, axonemal, heavy chain 12)
